hypomyelinating leukodystrophy 9
Drosophila melanogaster, Alliance of Genome Resources disease annotations

A hypomyelinating leukodystrophy characterized by delayed psychomotor development, spasticity, and nystagmus starting in the first year of life that has material basis in compound heterozygous mutation in the RARS gene on chromosome 5q34.

Identifier: DOID:0060791
Synonyms: HLD9; RARS1-RELATED CONDITION; RARS-related autosomal recessive hypomyelinating leukodystrophy; RARS-RELATED DISORDERS
Parent terms: is a autosomal recessive disease; is a hypomyelinating leukodystrophy
Evidence codes: IEA electronic annotation

Associated genes (1):
- ArgRS (Arginyl-tRNA synthetase): implicated via orthology, IEA based on RARS1 (Hsa)
